Organism: Gallus gallus
Source: Gene Ontology annotations
Aspect: biological process
Evidence codes: IBA biological aspect of ancestor; IEA electronic annotation

Genes annotated directly (3):
- BRINP1 (BMP/retinoic acid inducible neural specific 1): involved in, IBA
- BRINP2 (BMP/retinoic acid inducible neural specific 2): involved in, IBA; IEA
- BRINP3 (BMP/retinoic acid inducible neural specific 3): involved in, IBA; IEA

Further genes annotated to more specific terms (62):
AGTPBP1, ALDH1A2, ASCL1, B4GALT5, B4GALT6, BLOC1S2, C21orf91, CBLN1, CEND1, CHD5, CSF1R, CTNNB1, DLL4, DRAXIN, EOMES, EPHA4, EPHB2, ERBB4, EURL, FAIM2, FOXN4, FOXP2, GBA2, GRID2, INHBA,
KIF1BP, LHX1, LHX5, LHX6, LHX8, LHX9, LMO4, LMX1A, MAP2, MNR2, MNX1, MPP5, NEUROD1, NEUROD4, NFIB, NPY, NRP2, NTRK2, OPHN1, PHOX2B, PROX1, PTF1A, RAC1, RAPGEF2, ROBO1,
SEMA3E, SIN3A, SLIT2, SPAST, TAOK1, TBR1, TBX20, TOX, UQCRQ, WNT2, WNT9B, ZMIZ1

GO term: central nervous system neuron differentiation
The process in which a relatively unspecialized cell acquires specialized features of a neuron whose cell body resides in the central nervous system.
Identifier: GO:0021953
Parent terms: is a neuron differentiation; part of central nervous system development
Child terms with annotated genes: ventral spinal cord interneuron differentiation (3); spinal cord motor neuron differentiation (7); spinal cord association neuron differentiation (2); commissural neuron differentiation in spinal cord (1); cerebellar Purkinje cell differentiation (5); cerebellar granule cell differentiation (4); pyramidal neuron differentiation (2); forebrain neuron differentiation (19); olfactory bulb interneuron differentiation (3); central nervous system neuron development (24); amacrine cell differentiation (4); retrotrapezoid nucleus neuron differentiation (1); midbrain dopaminergic neuron differentiation (5)
